Organism: Homo sapiens
Source: ChEA3 tissue library, innate immunity
Content: genes co-expressed with the factor in samples of this tissue

Co-expressed genes (300):
TRAF1, TRIP10, CD274, PPP1R15B, GPR132, ABTB2, STAT5A, N4BP2L1, SOCS1, DNAJB6, ETV3, CASZ1, BIRC2, IL1R1, IER5, TP53BP2, WDR86, SLCO5A1, DYRK3, BCL2L1, TDRD7, CD40, ACOX3, TICAM1, ANTXR2,
CASP7, RNF19B, CHST7, TNFAIP3, CLCF1, TNFSF9, NR4A3, TNFAIP2, IL10, DEPP1, PLAGL1, TJP2, TNFAIP8, PNRC1, STRIP2, TBC1D22B, RELA, NFKB2, LACTB, PIM3, IL7, ICAM1, CFLAR, ARL8B, CCL4,
PALM2AKAP2, CDYL2, LRRC32, ELOVL7, STK26, BIRC3, TMEM217, TNF, NKX3-1, ZBTB42, CYP21A2, RIPK1, SLCO3A1, SPSB1, ARID5A, SLC41A2, WHAMM, CD83, NRP2, SBNO2, IL15, ANKLE2, NOCT, ARAP2, ITPRIPL2,
SAV1, PTGS2, PPTC7, CYP7B1, IL15RA, TMEM63B, MAP3K8, RYBP, MAMLD1, SOCS3, TRADD, ARL5B, GLS, IL36RN, PIM1, USP12, RHCG, C11orf96, GRAMD1A, PML, ACTN2, HELZ2, TMPRSS13, HIVEP2, IL27,
CCNYL1, TXN, UBE2Z, PVR, CCL4L2, SOCS2, NIBAN1, PTGIR, RAP2C, PTGES3P1, BATF3, ITPKC, ARHGAP10, IL4R, RFTN1, L3MBTL4, EZH2, NUB1, HLX, PTX3, NIPAL4, SOD2, WBP4, MAPK11, NFKB1,
DUSP2, GADD45B, HCAR2, LITAF, ELK1, CDKN2B, DHX58, CDKN1A, NEURL3, CYLD, CGAS, PANX1, EHD1, TRIM25, PRDM8, TSLP, MFHAS1, TIAM1, ZNF654, SSTR2, ZC3H12A, ABCA5, LAMP3, RND1, SPINDOC,
SNN, PTPN1, BMAL2, LRP12, MGAM, RIPK2, TGFA, PPP3CC, EPOP, GCNT4, TMCC2, CCSER2, BCL3, LDAF1, ZNFX1, LRRFIP2, CFAP99, SHFL, CFHR3, RELB, RASL11A, DCP1A, CCDC71L, CCNJ, SLAMF7,
PHF11, OXTR, FSD1L, CCL3, RP11-726G1.1, CLIC4, HPRT1, CH17-472G23.4, B4GALT5, TENT2, GFPT2, SMAD7, INSIG1, ADORA2A, NFKBIA, DNAJB9, OSR2, HAPLN3, ZNF277, BCL2A1, TMEM185B, TNIP1, SDC4, SLAMF1, ABI1,
MICALL1, IL1RN, DENND5A, MGAT2, FOXF1, BCAR3, TMEM123, PRPF3, NECTIN2, TNIP3, EPG5, IL6, SSUH2, CCL3L3, ATF7IP2, PGM5, RAPGEF2, CLIC2, IGSF8, STAT4, RBM7, APOL1, ANKRD33B, WTAP, OGFRL1,
MASTL, ACOD1, TRAF3IP2, PI4K2B, APOL2, CYRIA, HDX, PELI1, RABGEF1, EHF, OSER1, CYTH1, IRAK2, SLC25A28, PARP12, CDCA4, CCDC9, ISG20, GCH1, FSCN1, SMIM3, ADA, BAZ1A, TPBG, GMEB2,
ZBTB38, THAP2, FNDC11, XIRP1, GBP2, ZNF267, GADD45A, YRDC, STX5, RDH14, GPR157, KLF9, DDX60L, TFG, GPRC5A, FNIP2, HERC6, RIPOR3, RP1-47A17.1, ARFGAP3, HES4, BAMBI, TCHH, NBN, RBBP8,
SAMSN1, GTF2B, IFI44, LY75, TRIM26, NOD1, RAB8B, MMAA, TSPAN33, HCG4P11, ZBTB43, FAM186B, PRXL2C, CCL22, TMEM252, TMEM39A, RP11-465B22.3, TOMM34, RHOF, TTYH2, ELL, KMO, C3orf52, BATF2, XBP1

Transcription factor: KLF5 (KLF transcription factor 5)
